TMK-1
Homo sapiens, Enrichr library DepMap WG CRISPR Screens Sanger CellLines 2019

Set type: genes whose CRISPR knockout reduces the fitness of a cancer cell line
Resource: https://depmap.org/

Genes (376):
ACACA, ACIN1, ACLY, ADHFE1, AGAP6, AIFM1, ALG13, ALG5, AMY1B, ANGPTL5, ANKMY2, ARHGAP11A, ARID2, ARID4B, ARL1, ARMC1, ARPC3, ASAH1, ATP5F1C, ATP5MJ, ATP5PD, ATP6V0E1, BAP1, BARD1, BNIP3,
BOLA3, BORA, BRD2, BRD8, BRPF1, BTAF1, C19orf53, C2orf76, CAB39, CACNG2, CAND1, CARM1, CARNMT1, CCAR1, CCNE1, CCNYL1, CCP110, CDADC1, CDAN1, CDCA5, CDIN1, CDK2, CENATAC, CENPQ, CENPT,
CEP135, CEP70, CFAP20, CHCHD3, CHD1, CIT, CLPB, CLUH, CMC1, CNOT1, COPS3, COX19, COXFA4, CRLS1, CRTC3, CSTA, CSTF2, CT83, CTAGE9, CTDNEP1, CTPS1, CYB5R4, DCTN4, DDX3X, DDX50,
DDX51, DDX55, DEFB103A, DEFB129, DNAAF5, DNAJB6, DNAJC11, DNAJC19, DNAJC2, DNAJC9, DNM1L, DPM1, DROSHA, DUSP4, DYNLL1, EAPP, EED, EIF1AY, EIF2AK1, EIF2B1, EIF3H, EIF4E2, EMC2, EMC3, EMC7,
EP400, EPC1, EZH2, FAM133A, FAM204A, FAM91A1, FASN, FECH, FERRY3, FNBP4, FOLH1, FPGS, GAPDH, GAR1, GART, GFPT1, GGNBP2, GLRA2, GMNN, GNB1L, GOLT1B, GSK3B, GTF2H2, GTF2H3, GTF2IRD2B,
GTF3C3, GTF3C4, GTF3C5, H2AC12, H2AC20, HEPN1, HMGXB3, HNRNPH3, HNRNPM, HSBP1L1, HSCB, HSFY1, HTRA2, ICE2, IFNA5, IFT57, IKBKG, IL2RA, ILK, IMMT, IMPDH2, ING3, INTS12, INTS13, IPO9,
IPPK, IQCB1, IRF2BP2, JMJD6, KANSL1, KAT2A, KDM1A, KIF14, KLF16, KRTAP19-6, KRTAP4-7, KRTAP9-2, LARP7, LCE2B, LIMS1, LLPH, LPGAT1, LSM10, MAEA, MAP1LC3B, MAP2K4, MAP3K7, MBTPS1, MBTPS2, MCL1,
MCPH1, MCTS1, MEAF6, MED29, MESD, MFSD11, MIS18A, MIS18BP1, MIX23, MKLN1, MMGT1, MMS19, MRGBP, MRPL23, MRPL30, MRPL45, MRPL48, MRPS33, MRPS5, MTIF2, MVD, NAA25, NAA30, NACA, NAE1,
NCOA4, NDC1, NELFA, NFYA, NFYB, NHLRC2, NOC4L, NOMO1, NRDC, NSFL1C, NSMCE2, NUCB2, NUCKS1, NUMA1, NUP35, NUP37, NXF2, OGDH, OIP5, ORC3, ORC5, OXSR1, PAF1, PAPOLA, PARP11,
PAXBP1, PCDHB14, PDAP1, PDS5A, PFDN1, PGK1, PHGR1, PI4KA, PIAS1, PLA2G10, PNISR, POLR2M, POU2F1, POU5F1, POU5F1B, PPP1CA, PPP1R15B, PPP2CA, PPP2R2A, PPP2R3C, PPP3CB, PPP6C, PRAMEF10, PRKRIP1, PRPF39,
PSG2, PSME3, PSMG2, PTDSS1, PTK2, PTMA, RAB7A, RALBP1, RANBP2, RB1CC1, RBM10, RBM44, RCOR1, RELA, RFC1, RFK, RGPD1, RGS13, RGS7, RMI1, RNASEK, RNF212B, RNF24, RPIA, RPL36AL,
RPN1, RPRD1B, RRP36, RTRAF, RTTN, SASS6, SCAP, SELENOK, SGF29, SGO2, SKA3, SKP2, SLC20A1, SLC2A1, SLC39A10, SLFN12L, SMIM3, SNAP23, SNTA1, SPANXN3, SPANXN4, SRPRB, STIL, STX4, STXBP3,
SUCLA2, SUGT1, SURF6, SUZ12, TADA2A, TADA2B, TADA3, TAF2, TAFAZZIN, TAMM41, TAS2R10, TCEAL9, TELO2, TFAP4, TGIF1, THG1L, TIAL1, TIMM23, TM2D2, TMEM242, TMX2, TNP1, TNPO1, TOMM20, TPI1,
TPRKB, TRA2B, TRAF2, TRPM7, TSC2, TTC7A, TUBE1, TXNDC12, TYMS, UBA3, UBA5, UBE2D2, UBE2H, UBE2Q1, UCHL5, UGP2, UGT1A5, UGT2B15, UQCRQ, UROD, UROS, USP1, USP7, UTP23, VBP1,
VDAC2, VHL, VMA12, VMA22, VPS37A, VRK1, WAPL, WDR7, WDR73, WNK1, XPO5, YEATS4, YPEL5, ZBTB41, ZC3H13, ZC3H18, ZCRB1, ZMAT5, ZMYM1, ZNF181, ZNF320, ZNF431, ZNF486, ZNF705G, ZNF844,
ZRSR2
